Gene list: TG(18:1(11Z)/24:1(15Z)/22:1(13Z))
Species: Homo sapiens
Database: Harmonizome dataset HMDB Metabolites of Enzymes
Link: http://www.hmdb.ca/metabolites/HMDB49370
Set type: metabolite
Association: protein-metabolite associations by manual literature curation
Measurement: association by literature curation

Genes (34):
APOA1, APOA4, APOA5, APOB, APOC3, APOE, CD36, CEL, CES1, CETP, CPT1A, CPT1B, CPT2, DGAT1, DGAT2, LIPA, LIPC, LIPE, LIPF, LIPG, LPL, MGLL, MOGAT1, MOGAT2, MOGAT3,
MTTP, P4HB, PLB1, PNLIP, PNLIPRP1, PNLIPRP2, PNPLA3, PNPLA4, SLC27A1
